Organism: Mus musculus
Source: Alliance of Genome Resources disease annotations
Evidence codes: IEA electronic annotation; TAS traceable author statement

Associated genes (2):
- Abcg8 (ATP binding cassette subfamily G member 8): implicated, TAS (Abcg8<tm1Elk>) PMID:15040800 | implicated via orthology, IEA based on ABCG8 (Hsa)
- Abcg5 (ATP binding cassette subfamily G member 5): implicated via orthology, IEA based on Abcg5 (Rno); IEA based on ABCG5 (Hsa)

Disease: sitosterolemia
An intestinal disease with autosomal recessive inheritance characterized by unrestricted intestinal absorption of both cholesterol and plant-derived cholesterol-like molecules resulting in xanthomas, arthralgia, premature atherosclerosis, and hemolytic anemia with stomatocytosis and macrothrombocytopenia.
Identifier: DOID:0090019
Synonyms: phytosterolemia; plant sterol storage disease; pseudohomozygous familial hypercholesterolemia; STSL
Parent terms: is a autosomal recessive disease; is a intestinal disease; is a Hypercholesterolemia
Child terms with annotated genes: sitosterolemia 2 (1); sitosterolemia 1 (1)
